Organism: Homo sapiens
Source: Enrichr library Rummagene signatures
Set type: gene sets mined from supplementary tables of open-access papers
Resource: https://rummagene.com/

Labelled up (411):
AASS, ABCC8, ACACB, ACKR4, ACSS1, ACTBL2, ACTG2, ADAMTS19, ADAMTSL5, ADGRG6, ADGRL3, ADRB1, AFF3, AGK, ALAS1, ALOX15, ANK1, ANO2, ANO4, APOA5, ARHGAP45, ARHGEF4, ASIC2, ASNS, ASPHD1,
ATF3, ATG4A, ATL1, BATF3, BCOR, BHLHA9, BICDL2, BLM, BMAL1, BMP8A, BMP8B, BRINP3, C1QL1, C2, CA12, CABP1, CACNG4, CADPS, CALCA, CALD1, CAPN8, CCDC112, CCDC177, CCDC184, CCNO,
CD160, CD1D, CD8A, CD8B, CD8B2, CD99, CDH12, CDH6, CDK15, CDK5R2, CELF4, CENPP, CFAP263, CHRM3, CHRM5, CHRNA2, CHST1, CLCA4, CLVS1, CLVS2, CNGB1, CNKSR1, CNNM1, CNTRL, COA7,
COL8A2, CPA1, CPA4, CREG2, CSMD1, CTBP1, CTDP1, CTNNA3, CTNND2, CYP26A1, DCHS2, DDN, DGKG, DIXDC1, DLEU7, DLG1, DLG2, DLGAP3, DND1, DRC2, DTNBP1, DTX1, EBF1, ECEL1, EDC4,
EEF1A1, EEF1A1P5, EIPR1, EPHA6, EPHB2, EPN3, EPOP, EPS8L2, ERICH5, ETV3L, F5, FADS6, FAM170B, FAM184A, FBXL5, FGF12, FMO2, FOXA2, FOXE3, FOXF2, FOXG1, FOXP4, FRS2, FSCN1, FSD1L,
FUT8, GABRA4, GABRB1, GAL, GALNT13, GALNT5, GALNT9, GALR1, GALR2, GALR3, GAS7, GASK1A, GATA6, GATAD2A, GATD1, GBA1, GCK, GDF6, GDF7, GDPD2, GGT1, GGT2P, GGT3P, GGT5, GGTLC1,
GGTLC2, GGTLC3, GLRB, GNRH1, GPM6A, GPR25, GPR3, GPR45, GPR55, GRIP2, GRM2, GRM3, GRM6, GRM7, GUCY2D, HAPLN1, HAUS2, HAUS8, HCAR2, HCAR3, HDC, HMGB1, HMGN2, HOXA10, HOXA9,
HPGD, HPSE2, HS6ST3, HTR1B, HTR6, IFIT3, IFITM5, IGSF9, IHO1, IL16, IL17RE, INA, INSM1, IRX6, ISLR2, JPH4, KAZN, KCND2, KCNH7, KCNIP4, KCNK1, KCNK10, KCNMB4, KCNV1, KL,
KLHDC8A, KRT18, KRT8, KSR2, L3MBTL1, LAMP5, LGI2, LHX5, LMTK1, LMX1B, LOX, LPP, LRCH2, LRRC10, LRRC74A, LRRC8D, LRRFIP1, LTBP2, LTV1, LYPD1, MAPKAP1, MCM9, METAP1D, MIER2, MPV17,
MRGPRX2, MRGPRX3, MRPL11, MSMB, MTIF3, MTMR2, NACAD, NAV2, NCOA2, NCOA7, NDRG4, NDUFAF5, NECTIN4, NEFL, NEMF, NETO1, NEUROD2, NGB, NGEF, NGFR, NHERF1, NKX2-4, NKX3-2, NOL4, NPBWR1,
NRG3, NRXN1, NTM, NTRK3, OGFOD2, OGFR, ORC4, OTOA, OTOP1, OTX1, OVOL2, PABPC4L, PADI2, PAK5, PAMR1, PAPPA2, PCDH17, PCLO, PDE4B, PDE8B, PER2, PEX5L, PGR, PHTF2, PIK3CD,
PIK3CG, PKP3, PLCXD2, PLCXD3, PLXNC1, PON1, POU4F1, POU5F1, POU5F1B, PPFIA2, PPP2R2B, PRDM11, PROX1, PRPH, PRR18, PRSS1, PRSS2, PRSS3, PRSS3P2, PTCHD1, PTCHD4, PTGDR, PTPRO, RAC2, RASGEF1A,
RBM47, RELN, REM2, REXO2, RFWD3, RFX4, RFX6, RGS8, RIMS1, RIN2, RNF151, RPH3AL, RPL18, RPRML, RPS3A, RSPO1, RSPO2, RTP3, S100A10, SACK1F, SCIN, SCN1A, SCN7A, SCRT2, SELPLG,
SEZ6L, SH3PXD2A, SHD, SHISAL2B, SIDT1, SLC15A3, SLC1A2, SLC24A2, SLC25A5, SLC30A2, SLC35F4, SLC38A4, SLC39A2, SLC52A3, SLITRK3, SMAD9, SNAP91, SNX18, SNX19, SORBS2, SORCS1, SORCS3, SORL1, SOX30, SOX5,
SPATS1, SPECC1, SPI1, SPINT1, SPIRE2, SPNS3, SPON2, SPTBN2, ST6GALNAC5, STOML3, STXBP4, SV2B, SYCE1, SYCE1L, SYT1, SYT14, TACR3, TAFA2, TAMALIN, TBC1D1, TBX20, TBX21, TCEAL1, TCF21, TEKT3,
TENM2, TERT, TFAP2E, TGFA, TJAP1, TMEM130, TMEM200A, TMEM215, TMEM59L, TMEM72, TMEM9B, TOX2, TREML2, TRIL, TRIM50, TRIM67, TRPC3, TUB, UBL4B, UGT1A6, UNC79, VAT1L, VIPR1, VSX2, VWC2,
WHRN, WNT1, WNT16, WNT2, XKR4, ZBTB35, ZC2HC1B, ZFR2, ZNF185, ZNF444, ZNF488

Gene list: PMC9581296-Table 2.XLSX-up-geneId
Study: PMC9581296
